# PMC3515772-11481 2012 9409 MOESM1 ESM.xls-HAND Vs MS-Down-regulated Genes In HAND And MS

Organism: Homo sapiens
Source: Enrichr library Rummagene signatures
Set type: gene sets mined from supplementary tables of open-access papers
Resource: https://rummagene.com/

Labelled down (84):
- AKAP13 (A-kinase anchoring protein 13)
- AKT3 (AKT serine/threonine kinase 3)
- AMZ2 (archaelysin family metallopeptidase 2)
- ANK2 (ankyrin 2)
- ANP32A (acidic nuclear phosphoprotein 32 family member A)
- ANP32CP (acidic nuclear phosphoprotein 32 family member C, pseudogene)
- ANXA2 (annexin A2)
- ANXA2P2 (annexin A2 pseudogene 2)
- ATRX (ATRX chromatin remodeler)
- BAZ1A (bromodomain adjacent to zinc finger domain 1A)
- BCAS1 (brain enriched myelin associated protein 1)
- CABLES1 (Cdk5 and Abl enzyme substrate 1)
- CACNA1B (calcium voltage-gated channel subunit alpha1 B)
- CACNA2D3 (calcium voltage-gated channel auxiliary subunit alpha2delta 3)
- CADPS2 (calcium dependent secretion activator 2)
- CAMK2B (calcium/calmodulin dependent protein kinase II beta)
- CAMK2G (calcium/calmodulin dependent protein kinase II gamma)
- CBLN2 (cerebellin 2 precursor)
- CDC42BPA (CDC42 binding protein kinase alpha)
- CDH5 (cadherin 5)
- CDT1 (chromatin licensing and DNA replication factor 1)
- CNTN4 (contactin 4)
- CTNNA1 (catenin alpha 1)
- CTNND2 (catenin delta 2)
- CUX2 (cut like homeobox 2)
- CWC27 (CWC27 spliceosome associated cyclophilin)
- CX3CR1 (C-X3-C motif chemokine receptor 1)
- DNAJC15 (DnaJ heat shock protein family (Hsp40) member C15)
- DPP6 (dipeptidyl peptidase like 6)
- DRC11 (dynein regulatory complex subunit 11)
- EDN1 (endothelin 1)
- EEF1A1 (eukaryotic translation elongation factor 1 alpha 1)
- EEF1A1P5 (eukaryotic translation elongation factor 1 alpha 1 pseudogene 5)
- EIF4E (eukaryotic translation initiation factor 4E)
- GABRG2 (gamma-aminobutyric acid type A receptor subunit gamma2)
- GPM6A (glycoprotein M6A)
- HBA1 (hemoglobin subunit alpha 1)
- HBA2 (hemoglobin subunit alpha 2)
- HBB (hemoglobin subunit beta)
- HBD (hemoglobin subunit delta)
- HIF3A (hypoxia inducible factor 3 subunit alpha)
- KIAA1217 (KIAA1217)
- LZTS1 (leucine zipper tumor suppressor 1)
- MYT1 (myelin transcription factor 1)
- NAP1L3 (nucleosome assembly protein 1 like 3)
- NAP1L5 (nucleosome assembly protein 1 like 5)
- NEFH (neurofilament heavy chain)
- P2RY14 (purinergic receptor P2Y14)
- PFKFB3 (6-phosphofructo-2-kinase/fructose-2,6-biphosphatase 3)
- PGPEP1 (pyroglutamyl-peptidase I)
- PRXL2A (peroxiredoxin like 2A)
- RAB40A (RAB40A, member RAS oncogene family)
- RAB40AL (RAB40A like)
- RAB40B (RAB40B, member RAS oncogene family)
- RBBP6 (RB binding protein 6, ubiquitin ligase)
- RGS16 (regulator of G protein signaling 16)
- RGS5 (regulator of G protein signaling 5)
- RNF182 (ring finger protein 182)
- ROBO4 (roundabout guidance receptor 4)
- RPH3A (rabphilin 3A)
- SAV1 (salvador family WW domain containing protein 1)
- SEMA6B (semaphorin 6B)
- SLC25A18 (solute carrier family 25 member 18)
- SLC25A23 (solute carrier family 25 member 23)
- SLC4A4 (solute carrier family 4 member 4)
- SNRPN (small nuclear ribonucleoprotein polypeptide N)
- SNURF (SNRPN upstream open reading frame)
- SNX6 (sorting nexin 6)
- SPN (sialophorin)
- SPOCK2 (SPARC (osteonectin), cwcv and kazal like domains proteoglycan 2)
- SRRM1 (serine and arginine repetitive matrix 1)
- SSX2IP (SSX family member 2 interacting protein)
- SV2C (synaptic vesicle glycoprotein 2C)
- SYNGR4 (synaptogyrin 4)
- TBXA2R (thromboxane A2 receptor)
- TGFB3 (transforming growth factor beta 3)
- TIMP3 (TIMP metallopeptidase inhibitor 3)
- TLE4 (TLE family member 4, transcriptional corepressor)
- UBE3A (ubiquitin protein ligase E3A)
- UNC13A (unc-13 homolog A)
- UNC13C (unc-13 homolog C)
- UNC5D (unc-5 netrin receptor D)
- USP9X (ubiquitin specific peptidase 9 X-linked)
- ZNF423 (zinc finger protein 423)

Study: PMC3515772
